microRNA set: base-excision repair, AP site formation via deaminated base removal (GO:0097510)
Species: Mus musculus
Database: miEAA, GO Annotations indirect mature

microRNAs (4):
mmu-miR-203-3p, mmu-miR-216b-5p, mmu-miR-3108-5p, mmu-miR-3470a
